Organism: Rattus norvegicus
Source: miEAA, GO Annotations indirect mature

microRNAs (62):
rno-let-7a-5p, rno-let-7d-5p, rno-let-7e-5p, rno-miR-1-3p, rno-miR-101a-3p, rno-miR-106b-5p, rno-miR-124-3p, rno-miR-127-3p, rno-miR-132-3p, rno-miR-133a-5p, rno-miR-135a-5p, rno-miR-144-3p, rno-miR-145-5p, rno-miR-146a-5p, rno-miR-146b-5p, rno-miR-150-5p, rno-miR-15b-5p, rno-miR-16-5p, rno-miR-17-5p, rno-miR-181a-5p, rno-miR-182, rno-miR-195-5p, rno-miR-200a-3p, rno-miR-200b-3p, rno-miR-200c-3p,
rno-miR-203a-3p, rno-miR-206-3p, rno-miR-21-3p, rno-miR-21-5p, rno-miR-212-3p, rno-miR-216a-5p, rno-miR-221-3p, rno-miR-222-3p, rno-miR-23b-5p, rno-miR-25-3p, rno-miR-26a-5p, rno-miR-26b-5p, rno-miR-27a-3p, rno-miR-27a-5p, rno-miR-27b-3p, rno-miR-290, rno-miR-29a-3p, rno-miR-29b-1-5p, rno-miR-29b-3p, rno-miR-29c-3p, rno-miR-30a-5p, rno-miR-30b-5p, rno-miR-30c-5p, rno-miR-320-3p, rno-miR-342-3p,
rno-miR-344b-1-3p, rno-miR-34a-3p, rno-miR-34a-5p, rno-miR-351-5p, rno-miR-429, rno-miR-450a-5p, rno-miR-494-3p, rno-miR-7a-5p, rno-miR-92b-3p, rno-miR-93-5p, rno-miR-98-5p, rno-miR-9a-5p

microRNA set: negative regulation of cell population proliferation (GO:0008285)
